Set: PMC4450324-bcj201517x5.xlsx-Sheet1-Up-regulated Molecules
Species: Homo sapiens
Database: Enrichr library Rummagene signatures
Study: PMC4450324
Set type: gene sets mined from supplementary tables of open-access papers
Resource: https://rummagene.com/

Labelled up (10):
ATP8B4, CFD, FOS, FUT4, GAPT, MYB, NFE2, NHERF1, SLC22A16, TESC
